Gene set: microtubule binding (GO:0008017)
Species: Caenorhabditis elegans
Database: WormEnrichr library GO Molecular Function AutoRIF
Set type: genes linked to the term through PubMed papers that mention both

Genes (133):
ags-3, alg-1, apl-1, ari-1.1, aspm-1, atad-3, atg-3, atg-7, bicd-1, cccp-1, cdc-42, cdk-1, ced-10, ced-9, che-12, cls-2, cls-3, csnk-1, cul-2, cul-3, cyk-1, daf-16, daf-4, dhc-1, dli-1,
dlk-1, dma-1, dnc-1, dnc-2, dnc-3, dpy-23, dyf-1, dyf-11, dyn-1, dyrb-1, dys-1, ebp-2, egl-1, egl-30, emb-1, exc-5, exc-6, exp-1, F46C5.9, fan-1, ftt-2, goa-1, gpa-11, gpa-16, gpr-1,
gsk-3, hal-3, hecd-1, inft-2, klp-7, knl-2, let-99, lgg-1, lgg-2, lig-4, lin-35, lin-41, lin-5, lis-1, map-2, maph-1.1, mbk-2, mec-12, mec-2, mei-1, mei-2, mel-26, mig-10, nmy-2, par-3,
par-5, par-6, pept-1, pha-1, pkc-3, plk-1, pmk-3, pph-6, ptl-1, ptrn-1, qua-1, rab-10, rab-3, rab-7, rabx-5, rad-51, rbg-3, rfl-1, rho-1, ric-8, rme-6, rsa-1, rsa-2, sas-5, sas-6,
sfa-1, skn-1, skp-1, slo-1, spd-2, spd-5, sun-1, sup-35, sup-36, sup-37, szy-20, tac-1, tba-5, tbb-4, tcc-1, tpxl-1, ubc-18, unc-116, unc-16, unc-33, unc-44, unc-5, unc-53, unc-6, unc-75,
unc-84, vab-10, vps-39, zen-4, zyg-1, zyg-12, zyg-8, zyg-9
